# MLLT3

Organism: Homo sapiens
Source: Enrichr library Enrichr Submissions TF-Gene Coocurrence
Set type: genes that most often occur with a transcription factor in gene lists submitted by users
Resource: http://amp.pharm.mssm.edu/Enrichr

Genes (299):
ABCA1 ABLIM1 ADD3 AHNAK AKT3 ALCAM ALDH1A1 ANK1 ANK2 ANK3 ANXA1 APP ARHGEF3 ARID5B ARL4A ARL4C ARRDC3 ASPH ATF3 ATP1B1 ATP8A1 ATXN1 AURKB AUTS2 BACH2
BASP1 BCL11A BCL11B BCL2 BCL2L11 BCL6 BHLHE40 BTG1 BTG2 CA2 CADM1 CADPS2 CAMK2D CBLB CCN1 CCN2 CCND1 CCND2 CCNG2 CD44 CD74 CDC42EP3 CDH2 CDK6 CDKN1A
CELF2 CELSR1 CEMIP2 CERS6 CHD6 CHD7 CHEK2 CITED2 CLU COL5A1 COLEC11 CPEB4 CRIM1 CTDSP2 CTSC CXCR4 CYFIP2 DAAM1 DACH1 DAPK1 DDIT4 DDR2 DLC1 DNPEP DOCK4
DPYSL2 DPYSL3 DST DUSP1 DUSP4 DUSP5 DUSP6 EFNA5 EFNB2 EGLN3 EGR1 EGR2 ELOVL6 ENAH ENC1 EPHA4 EPHA7 ETS1 F2R FANCA FBN1 FGFR1 FGFR2 FHL1 FKBP5
FLNB FN1 FOS FOSL2 FOXO1 FOXP1 FRMD4B FYN FZD7 FZD9 GADD45A GADD45B GBP2 GJA1 GLUL GPI GSN HDAC9 HECA HES1 HHAT HIPK2 HIVEP2 HOOK1 HOOK2
ID1 ID2 ID3 IGF1R IGFBP5 IKZF2 INPP4B INSIG1 IQGAP2 IRS1 IRS2 ITGA6 ITM2C ITPR1 ITPR2 JAG1 JAK2 JARID2 JUN JUNB KIT KLF12 KLF4 KLF6 KLF9
LEF1 LIFR LIMCH1 LMO7 LPAR1 LRIG1 LTBP1 MAF MAP1B MARCKS MAST4 MBNL1 MECOM MEF2C MEIS1 MEIS2 MGLL MKI67 MLF2 MRTFA MSI2 MTSS1 MTUS1 MXI1 MYC
MYH10 MYO10 NABP1 NAV1 NAV2 NBEA NCOA3 NDRG1 NEDD4L NEDD9 NFIA NFIB NFIL3 NFKBIA NR2F2 NR3C1 NR4A1 NR4A2 NRIP1 NRP1 NRP2 PAG1 PALLD PAM PBX1
PCDHB16 PDCD4 PDE4B PDE4D PDE4DIP PDPK1 PFKFB3 PIGU PIK3R1 PIM1 PITRM1 PKIA PKN1 PLAGL1 PLCB4 PLK2 PLPP3 PLXNA2 POLR1G PRG2 PRKAR2B PRKCA PRKCSH PRNP PRSS23
PSAT1 PSD3 PTGS2 PTP4A3 PTPRD PXDN RALGPS2 RETREG1 RGS2 RHOB ROBO1 RORA RUNX1 RUNX1T1 S1PR1 SATB1 SEMA3C SERPINB8 SERPINE2 SESN3 SETBP1 SGK1 SLC4A4 SMAD3 SMAD7
SMARCA2 SMIM29 SOCS2 SORL1 SOX4 SOX6 SSBP2 ST3GAL1 ST3GAL5 SYNE1 TCF4 TCF7L2 TEAD1 TENT5C TFRC TGFB2 TGFBR3 THBS1 TIAM1 TIMP3 TINAGL1 TLE1 TLE4 TNFAIP3 TNIK
TNS3 TOX TPM1 TRAF3 TRIB2 TRIM2 TRPS1 TSC22D1 TSC22D3 TSPAN13 TXNIP UTRN VAV3 VCAN VEGFA VIM VLDLR ZBTB16 ZBTB20 ZEB1 ZEB2 ZFHX3 ZFP36L1 ZFP36L2
